GOBP_PUTRESCINE_METABOLIC_PROCESS
Mus musculus, MSigDB 2026.2.Mm, GO biological process

putrescine metabolic process

Exact source: GO:0009445

Members (9):
Azin1 Azin2 Paox Aoc1l3 Odc1 Aoc1l2 Aoc1 Sat1 Aoc1l1
